GO term: nucleoside metabolic process
Species: Candida dubliniensis CD36
Database: Gene Ontology annotations
Description: The chemical reactions and pathways involving a nucleoside, a nucleobase linked to either beta-D-ribofuranose (a ribonucleoside) or 2-deoxy-beta-D-ribofuranose, (a deoxyribonucleoside), e.g. adenosine, guanosine, inosine, cytidine, uridine and deoxyadenosine, deoxyguanosine, deoxycytidine and thymidine (= deoxythymidine).
Identifier: GO:0009116
Synonyms: nucleoside metabolism
Parent terms: is a nucleobase-containing small molecule metabolic process; is a carbohydrate derivative metabolic process
Child terms with annotated genes: ribonucleoside metabolic process (1); nucleoside biosynthetic process (1); purine nucleoside metabolic process (1)
Aspect: biological process
Evidence codes: IEA electronic annotation

Genes annotated directly: acts upstream of or within, IEA (4):
CD36_71400 MEU1 NUP PNP1

Further genes annotated to more specific terms (1):
ADO1
